LINC01495
Homo sapiens, Enrichr library lncHUB lncRNA Co-Expression

Set type: genes whose expression correlates most with the named gene across public RNA-seq samples
Resource: https://amp.pharm.mssm.edu/lnchub/

Genes (100):
ACSBG2, ACTL7A, ACTL7B, ACTL9, ACTRT2, ADAM30, ANKRD35, ANKRD7, BOD1L2, BPIFA3, BSG, C10orf62, C16orf78, C16orf82, C16orf86, C1orf185, CAPZA3, CATSPERZ, CCDC42, CCDC70, CD160, CETN1, CIMIP4, CLEC4F, CMTM2,
COMP, CRHR1, DLX4, DMBX1, DRAXIN, EIF4E1B, EQTN, ERICH2, FEZF2, GARIN3, GCM2, GK2, GRP, H1-7, HBE1, HBG1, HBG2, HELT, HMGB4, HOXC11, INAFM1, IQCF2, IQCF3, IRGC, KIF2B,
KREMEN2, KRT9, LBX1, LELP1, LINC02210-CRHR1, LRRC73, NEUROG1, NKX2-5, ODF1, ODF4, OR52A1, OR6K6, P2RX6, P3R3URF, PDHA2, PGK2, PHF7, PLA2G2C, POM121L12, PPP3R2, PRDM9, PRM1, PRM2, PRM3, PRR30,
RARRES2, RRAD, SCP2D1, SCX, SNAPC2, SPATA19, SPATA3, SPEM1, SPEM2, SPPL2C, SSMEM1, SUN5, TEX38, TEX44, TEX51, TGFBR3L, TLE2, TLE6, TPD52L3, TSSK1B, UBQLN3, WNT6, ZCWPW1, ZNRF4, ZPBP
